Organism: Homo sapiens
Source: ChEA3 tissue library, heart
Content: genes co-expressed with the factor in samples of this tissue

Co-expressed genes (300):
SYF2, METTL5, SNRNP27, POMP, RTRAF, KCMF1, ZCRB1, RPL36AL, C1D, SMNDC1, SPCS2, ARL3, MEAF6, CWC27, TOMM7, RAB1A, MIF4GD, IER3IP1, PET100, NDUFC2, CHMP5, RBIS, EIF3J, MRPL51, MRPS33,
FRG1, CMC1, STK24, RAB11A, ERP44, RNF7, MRPL22, COMMD6, PIN4, EBAG9, MRPS21, GTF2H5, ISY1, PERP, CNIH4, RBM17, SNU13, PFDN4, DNAJC8, ENY2, TOMM22, ATP5MG, TBCA, ACOT13, SNRPG,
RHEB, PSMC1, CHMP2B, UBL3, GTF2F2, EI24, SEM1, PARK7, NSA2, AK6, GGNBP2, HINT1, SMAP1, CSNK2B, MORF4L1, PSENEN, SNRPB2, SPAG8, PPT2, SS18L2, SPATS2L, SRP14, RWDD1, TRMT112, MRPL52,
DIMT1, SFT2D1, RPF1, SPTSSA, CHMP4B, ZCCHC10, UQCC6, CETN2, CCNI2, PSMA4, AMZ2P1, DHRSX, TXNL4A, LSM8, VPS72, ISCA2, SKP1, CRIPT, TMEM134, UBE2D3, PHYKPL, RPL34, TXNDC17, UBA52, SMIM19,
TMA7, CHCHD1, IL18BP, SAV1, PSMA7, ABT1, PPP2R5E, STK16, CSTB, RP9, SLC25A26, EGFL8, DRAM2, MRPL13, IMMP2L, CTBP2, MBD4, QDPR, GGPS1, SNRPF, SPRYD7, TPD52, MRPL11, RAB12, LSM3,
BRF2, RAD9A, UBE2R2, POLR2E, TBPL1, PRICKLE4, SUMO1, SUB1, GRSF1, PTRHD1, RPL35A, EIF2AK1, CIB1, RPA3, NGDN, BRK1, CCNY, VCF2, AP4M1, PLAAT3, FKBP3, SOD1, TMCO1, TTF1, PSMC6,
C1orf56, MRPL10, NR2C2AP, RPLP1, BRICD5, SELENOH, NOL7, TRAPPC2B, CTC-479C5.12, ATG12, VCF1, MRPL57, CCDC152, BOLA2, CYB5A, MIEN1, TMEM11, TSN, NUDT17, LYRM4, RPL38, RPL17-C18orf32, POLR3H, OSER1, ANAPC11,
P2RY11, CAMK2N1, GPANK1, ACOT4, MGST2, CENATAC, TIMM22, NIT2, ZRSR2, HIKESHI, MRPS17, FBXO11, TFB1M, KRTCAP2, SUMO2, VAPA, TIMM17A, PMPCB, NSUN5P2, RNF114, RPS27A, RPS26, RPL37, MEA1, CATSPERH,
RPS28, DNAJC2, DDTL, BEX5, RPS14, METAP2, EMC8, RP11-345J4.5, POLR2F, RP11-435I10.4, NSUN5, TRMT10C, COX7A2L, SNRNP35, CCN6, ZCCHC9, CCDC59, DNAJC19, RPL41, CNTD1, RBX1, DYNC1I2, ANAPC10, BLOC1S2, DAP3,
OARD1, MFF, IGFLR1, EIF3H, TSLIG3B, RAB9A, DPM3, PSMA5, PSME3IP1, COA8, RBM7, GTPBP8, TMEM79, UQCC5, BRI3, UFM1, SDHAF4, HYPK, RP4-583P15.15, EIF2S2, PAX6, CCDC174, MED10, ERP29, TCP1,
RPL22, ARSG, RNASEK-C17orf49, RPS23, MRFAP1L1, RPS27L, MRPL14, ELOB, DNAJC25, RIPK2, EIF2S2P3, RP11-468E2.2, GATC, BBIP1, P2RX5-TAX1BP3, COMMD1, TPMT, TRMT6, ITGB1BP1, EEF1AKMT1, ZNF428, LDLRAD2, LSM6, PGRMC2, CMTM7,
SUMO3, APOBEC3C, ZSWIM7, PDGFA, JAGN1, XCL1, APEX2, SREK1IP1, NUFIP1, DOC2A, NPC2, CAMLG, CIMAP3, MESD, RSPH9, RPS2P7, ATP6V1C2, GTF2IRD1P1, NDUFB4, FAM3C, CPNE2, CTD-2192J16.22, MMACHC, DEDD, C18ORF21

Transcription factor: ZNF706 (zinc finger protein 706)
